Esophageal atresia
Homo sapiens, Enrichr library Rare Diseases GeneRIF ARCHS4 Predictions

Set type: genes associated with a disease
Resource: https://www.ncbi.nlm.nih.gov/gene/about-generif

Genes (200):
ADAMTS7, ADGRL2, AFDN, AIF1L, ALDH7A1, ARHGAP28, ARHGEF26, ASB3, ATXN3, BMPR1A, BOC, BTBD7P1, CA14, CACHD1, CACNA1A, CACNG7, CBX1, CBX2, CBX5, CCDC150, CDH2, CDH4, CDON, CECR2, CENPV,
CHD7, CHEK1, CLSPN, COL4A5, COL4A6, COL9A1, COMMD4, CRB2, CSNK1E, CSRP2, CTBP2, DBN1, DENND2A, DENND2B, DHFR, DMWD, DNMT3A, EFS, EML1, EMX2, ENAH, EPHB2, FAM124A, FANCD2, FBN3,
FBXL7, FGFBP3, FGFR1, FIGN, FOXG1, FZD2, FZD3, FZD7, GINS2, GINS4, GJC1, GLI2, GLI3, GNRHR2, GPALPP1, GPC4, GTSE1, GULP1, HELLS, HIP1, HMGA2, HMGB3, HMGN1P14, HNRNPA1, HNRNPA1P54,
HUNK, IBA57, IGDCC3, IGF2BP1, IGF2BP2, IGF2BP3, IGFBP2, IL17RD, INTU, IQGAP3, JAM3, KIAA1328, KIF26A, KLHL23, KNOP1, LIN28A, LOC102724560, LRP6, LRRN1, MARCKSL1, MDK, MEX3A, MFAP2, MID1, MIR1915HG,
MMS22L, MPDZ, MTA3, MYH10, MYO10, NASP, NAV2, NEO1, NFATC4, NLGN2, NT5DC2, NUCKS1, NXN, OTX2, PAICS, PAWR, PCDH18, PCGF2, PFAS, PGM5P2, PIMREG, PLEKHA5, PLEKHG4B, POU2F1, POU3F3,
PRDM16, PREX2, PSIP1, PSRC1, PTCH1, PTMS, PTPRS, RASEF, RCOR2, RGMA, RND2, RNFT2, RP11-24B13.2, RP11-484L7.1, SAG, SALL1, SALL2, SALL3, SALL4, SCLY, SCUBE1, SDK2, SEMA6A, SEPHS1, SFRP1,
SHOX, SHROOM3, SKIDA1, SLC16A1, SLIT2, SMARCA4, SMARCC1, SMO, SNRPD1, SOX1, SOX12, SOX21, SOX3, SP8, SRGAP1, SRGAP3, TCF7L1, TEAD2, TENM3, TET1, TFAP4, TIMELESS, TLE1, TMEM97, TMEM98,
TRIM24, TRIM41, TRIM45, TSPAN11, TSPAN18, TSPAN6, TYRO3, VANGL2, VRTN, WASF3, WFDC1, WTIP, XRCC2, ZBTB12, ZBTB8A, ZBTB8B, ZIC2, ZIC5, ZNF26, ZNF423, ZNF445, ZNF462, ZNF532, ZNF618, ZNRF3
